Organism: Caenorhabditis elegans
Source: Gene Ontology annotations
Aspect: biological process
Evidence codes: IBA biological aspect of ancestor; ISS sequence or structural similarity

Genes annotated directly (1):
- fahd-1: involved in, ISS

Genes annotated directly: involved in, IBA (5):
- pck-2 (Phosphoenolpyruvate carboxykinase)
- C01G10.7 (Citramalyl-CoA lyase, mitochondrial)
- pck-1 (Phosphoenolpyruvate carboxykinase)
- mdh-1 (Malate dehydrogenase, cytoplasmic)
- pck-3 (phosphoenolpyruvate carboxykinase (GTP))

GO term: oxaloacetate metabolic process
The chemical reactions and pathways involving oxaloacetate, the anion of oxobutanedioic acid, an important intermediate in metabolism, especially as a component of the TCA cycle.
Identifier: GO:0006107
Synonyms: oxaloacetate metabolism
Parent terms: is a dicarboxylic acid metabolic process
